Organism: Homo sapiens
Source: DisGeNET, all sources
Class: Finding

Score 0.1 to 0.3 (88):
ABO, AHR, APOB, ZFHX3, ATP2B1, CYP4A11, DGKB, ACE, CELSR2, ENPEP, FUT2, GCK, GCKR, GLP1R, HMGCS2, ITPK1, IVD, KCNQ1, KLKB1, LIPC, FADS1, PLCG1, PPID, REV3L, SLC2A2,
SLC22A1, SLC22A4, TCF7L2, SLC30A3, ALMS1, AKR1C3, GPAA1, ALDH1A2, ZPR1, BAZ1B, PKD2L1, SLC7A6, FADS2, CERT1, SLCO1B1, IGF2BP2, HPS5, PDXDC1, CUX2, PSD3, SIK3, DGCR5, PHGDH, GLS2, RPS27L,
POLK, PANK1, SEMA5B, UGT1A10, UGT1A8, UGT1A7, UGT1A6, UGT1A5, UGT1A9, UGT1A4, UGT1A3, ELOVL2, CDKAL1, MAML3, ZCCHC8, SLC2A9, SPC25, SUGP1, G6PC2, SLC39A8, FTO, SLC7A6OS, UNC119B, TRIM4, RAPGEF4-AS1,
SLC60A2, LACTB, SLC30A8, GLIS3, SLC16A9, SPRYD4, HNF1A-AS1, LINC02694, MIR3936HG, LINC00862, CDKN2B-AS1, RPL35P6, LIPC-AS1

Disease: elevated blood glucose level
UMLS: C0495706
